Organism: Homo sapiens
Source: ChEA3 tissue library, all tissues
Content: genes co-expressed with the factor in samples of this tissue

Co-expressed genes (300):
RP11-747H12.5 DNAAF2 OR1X1P EIF3KP3 THEM4 POLR1B POLR3DP1 ETF1P2 CNKSR3 RP11-424C20.2 RP11-626I20.1 RPSAP66 CTD-2014N11.1 EN2 MROH9 HMGN2P18 TRPV1 SCB-64M4.1 LASP1NB SORCS3 GHSR TPSP2 ZNF292 ZNF782 ACBD7
RP11-484L7.2 LHCGR RP11-22B10.3 CCDC110 CAPS BNC2 TMEM212 RP11-400K9.2 HSPE1P10 ZNF343 IL7 RP11-109N23.5 AC007237.2 HOXA11 TRIM43CP AC069063.2 RP11-367O10.1 KRTAP26-1 APLF RP11-643G16.4 LEO1 RP11-432M8.8 ATP5F1AP3 TRIM49D1 TRIM53CP
SSU72L6 CDC14B FRG2C ASIC2 L2HGDH RP13-395E19.4 TRIM43 RFPL4B RP11-366M4.19 RP11-570G20.1 RP11-432M8.11 NF1P9 SSU72L4 KRT18P20 TRIM49C KPNA5 FRG2B NXPH3 CBX3P5 TRIM51BP CATSPERD TRIM43B KRT8P7 PRDM6 TRIM49D2
OR4F13P ABCC12 C1QTNF9 PRR23D1 CELSR3 SSU72L5 CTXN2 FAM27D1 TRIM53AP INSRR C1DP2 TRIM49B SSU72L2 STK11 TBC1D8B ATF6B MAP1LC3BP1 RP11-432M8.17 GINM1 BTBD9 KDM4E SPTSSA KAT7 TCEA1P4 C1DP4
UCP1 FAM231D RP11-795H16.2 NRXN1 RP11-341D18.2 CACNA1B EFCAB11 PKD1P1 ONECUT2 FGF19 HLA-DQB2 BRINP1 PRR23D2 CACNA1A CCT6P4 ATP11A REM1 CCDC178 TRIM49 AC108448.2 PCDHA7 HEBP2 EDIL3 PEX26 BAHCC1
TRAPPC5 KHDRBS1 HOXB8 ACSS2 SPDYE22P SCD THRSP RBM43P1 KRT8P11 WDR17 ME1 EDEM3 ZNF225 RPS26P56 REXO1L1P SIGLEC16 SLC9A4 FASN SLC14A2 ZNF516 SLCO1A2 EML5 SRARP RP11-321E2.13 AC074019.2
CGB2 RP11-507K12.1 LA16C-431H6.6 MED15P9 GRK1 OR4A49P INPPL1 CCDC171 RP11-321E2.2 RP11-96C23.11 ZNF705G CA5A AC073065.3 ZNF804A PRR36 OPHN1 FRG2 USP17L2 SREBF1 RP11-397E7.4 SPMIP9 APOOL SLC35E3 EXD2 RBMY1A1
TBC1D3P5 PGM2L1 CLN5 PRR20C ASB18 CCDC154 AOC3 MTND4P30 INIP AC105342.1 DGAT2 GPAM AC013470.6 GSE1 MTAP NUTM2G ZBTB20 TREH ATP6AP1L TMEM45A CIC RBM46 DDX50P2 GPR173 IYD
ZMIZ1 NAA40 ACACB MAB21L1 RP11-115L11.1 CHST8 RP11-618P17.4 C14orf180 PJVK FRY CENATAC RP11-390M11.1 RP11-958N24.1 TEX101 MUC6 TP53TG5 AC007559.1 PLXNA3 TPD52L3 CDKL5 SPATA21 CACNA2D1 ACSM4 XKR6 CORIN
RP11-554D14.4 ZNF705A PDPK1 SENP7 AC006987.6 AC026150.6 ZNF26 SOX1 ARMC10 RP11-457M11.6 NOS1AP RP11-506B6.7 LTK PRR12 CTC-340A15.1 FMO9P EIF5AP4 AC092570.3 SGO2 ARID1A PKD1 HERC2P5 ATP9A CFLAR ZMAT5
ORC4 ZIM3 ZNF788P GPR137C TARM1 ZNF431 PGM5P4 TP73 NEK5 KRABD4 FOXP4 ZNF493 ZIK1P1 C10orf143 TRIM53BP TRIM64B HERC2P8 NMNAT1 HCFC1 SETP21 ZNF425 PNPLA2 FAM228B AUTS2 VENTXP3
ASCL1 CRACR2A TNRC18 RP11-42D20.1 JAG2 E2F3P1 DVL3 DPP6 VPS37A NR1H4 ZSCAN29 ZNF567 ARHGAP23 SPPL3 CRX GRP MTCO1P42 MTCO3P22 AGRN SPATA31A6 SEPTIN7P1 RSU1P2 CCDC125 ALDH1L1 HOXB3

Transcription factor: NEUROG3 (neurogenin 3)
